Organism: Homo sapiens
Source: GenCC gene-disease validity submissions

Genes (1):
- GIMAP5 (GTPase, IMAP family member 5): strong (autosomal recessive, Labcorp Genetics (formerly Invitae)) PMID:33956074; strong (autosomal recessive, PanelApp Australia) PMID:33956074

Disease: portal hypertension, noncirrhotic, 2
Identifier: MONDO:0030397
